Set: decreased adrenocorticotropin level
Species: Mus musculus (genes given as human orthologs)
Database: Harmonizome dataset MPO Gene-Phenotype Associations
Description: decreased concentration of adrenocorticotropic hormone (Mammalian Phenotype Ontology, MP_0005128)
Link: http://www.informatics.jax.org/searches/Phat.cgi?id=MP:0005128
Set type: phenotype
Association: gene-phenotype associations from phenotyping studies of knockout mice
Measurement: association by various assays depending on phenotype

Genes (17):
AVPR1B, CPE, DDX20, GNRH1, INSM1, LHX3, LIF, NR3C1, NTRK2, PAX6, PCSK1, PDE8B, POMC, PTGER1, PTGER3, SOX2, TBX19
